# mir-194

Organism: Mus musculus
Source: miEAA, miRBase Family precursor

microRNAs (2):
- mmu-mir-194-1
- mmu-mir-194-2
